Organism: Aspergillus nidulans FGSC A4
Source: Gene Ontology annotations
Aspect: biological process
Evidence codes: IEA electronic annotation

Genes annotated directly (1):
- ANIA_10701 (CDP-diacylglycerol-serine O-phosphatidyltransferase): involved in, IEA

GO term: phosphatidylserine biosynthetic process
The chemical reactions and pathways resulting in the formation of phosphatidylserines, any of a class of glycerophospholipids in which the phosphatidyl group is esterified to the hydroxyl group of L-serine.
Identifier: GO:0006659
Synonyms: phosphatidylserine anabolism; phosphatidylserine biosynthesis; phosphatidylserine formation; phosphatidylserine synthesis
Parent terms: is a phosphatidylserine metabolic process; is a modified amino acid biosynthetic process; is a glycerophospholipid biosynthetic process
